Acute Experimental Autoimmune Encephalomyelitis
Homo sapiens, Rat Genome Database disease ontology annotations

An acute version of EAE, an experimental animal model for central nervous system demyelinating disease, in which focal demyelination is mild.

Identifier: DOID:9006973
Synonyms: acute experimental allergic encephalomyelitis
Parent terms: is a Experimental Autoimmune Encephalomyelitis
Evidence codes: ISO sequence orthology

Genes annotated directly (2):
- MAG (myelin associated glycoprotein): ISO PMID:9820787
- ZC3H12A (zinc finger CCCH-type containing 12A): disease progression, ISO PMID:26320658
